# adult lower segment of Malpighian tubule

Organism: Drosophila melanogaster
Source: Alliance of Genome Resources curated wild-type expression

Lower segment of the adult Malpighian tubule.

Genes expressed here (1):
- Alp4 (Alkaline phosphatase 4): (adult stage, in situ reporter) PMID:9264456

Identifier: FBbt:00047099
Parent terms: is a adult Malpighian tubule segment; is a lower segment of Malpighian tubule; part of adult stem cell zone of Malpighian tubule
